gallbladder carcinoma
Homo sapiens, Harmonizome dataset DISEASES Text-mining Gene-Disease Association Evidence Scores

A gallbladder cancer that has_material_basis_in abnormally proliferating cells derives_from epithelial cells. (Human Disease Ontology, DOID_4948)

Set type: disease
Association: gene-disease associations from automated text-mining of biomedical literature
Measurement: association by text-mining

Genes (194):
ZNF135, TP53, LAPTM4B, PDPN, NRAS, KRAS, HRAS, PCNA, MUC2, MUC1, NMT1, NEK7, TMEM11, BTC, MUC4, NIPSNAP2, S100A9, CDKN2A, C19orf48P, MUC5B, CLEC3A, CLEC2B, EBAG9, PDIA2, KRT7,
AFP, CLEC10A, INF2, PTGS2, ERBB2, CHD5, MTDH, EPHA7, FHIT, NEK8, CCT2, WDR1, CDH1, FCGBP, MLH1, CD82, CHGA, MUC6, CHFR, PCBP1, EGFR, PSME3, FBXO8, KRT20, CCND1,
EZH2, LRPAP1, ANXA5, CD44, ABCB4, BAX, PRKACB, FGFBP1, GDI2, ALPG, ALPP, AKT1, ALPL, ERP29, PSCA, MSI1, REG4, CKS2, FOXM1, PEBP1, PLAGL2, HTATIP2, MMP2, APP, ASMT,
CCN5, GIPC1, SMUG1, ELAVL1, SST, SEMA3B, CD24, MKI67, ADGRE5, TIMP2, VEGFC, TIMP3, TSC1, CDX2, DDX53, CLIC1, ENO2, FLNA, ASXL1, CTNNB1, ZFX, CCNB2, RASSF1, AANAT, APEX1,
HDGF, SRC, UBE2C, ZMYND10, DAPK1, CUTA, GBA1, TSC2, ST3GAL4, CD1C, CGB7, HSPA8, CGB5, GDF9, MCAM, PLK1, LMAN1, SLC2A1, NDRG2, ANXA3, METAP2, PDIA3, PEG10, CASP3, SKP2,
RUNX3, CGB3, CGB8, PPY, TSG101, GGT2P, C2, DNMT3B, SYP, CHPF, MSH2, EPCAM, S100A10, TNFRSF6B, CDKN1B, SOX4, GGH, EZR, TERT, GLI1, CDC6, BBC3, TAP1, BSG, BIRC5,
HHAT, MAGEC1, HDAC1, ROBO1, GLUD1, ABCC3, DROSHA, LRBA, BTNL2, PROM1, DLL4, ARHGDIA, MTOR, HNRNPK, FGF4, CTSD, CD86, CYP27A1, NKX2-1, AMY2A, CDH3, BMPR1A, KRT8, MCM2, S1PR1,
S100P, ARG1, ANKRD11, TYK2, PNLIP, MCM7, EPHA2, WAPL, LYZ, ANXA1, DICER1, ANXA2, HGF, XPC, CD9, VHL, CALR, SELE, NFE2L2
